abnormality of renal excretion
Homo sapiens, Harmonizome dataset HPO Gene-Disease Associations

An altered ability of the kidneys to void urine and/or specific substances. (Human Phenotype Ontology, HP_0011036)

Link: http://compbio.charite.de/hpoweb/showterm?id=HP:0011036
Set type: phenotype
Association: gene-phenotype associations by mapping disease genes to disease phenotypes
Measurement: association by data aggregation

Genes (29):
AGT, CTNS, GALNT3, CLCNKB, AVPR2, KCNJ5, FGF23, KCNJ10, CLCNKA, CASR, NPHP4, SARS2, ACE, MUC1, CLDN16, SLC5A2, KCNJ1, FAM20A, CYP24A1, NPHP3, BSND, TMEM67, AQP2, SLC12A3, AGTR1,
REN, NPHP1, SLC12A1, KL
